Set: Primary malignant melanoma of the conjunctiva
Species: Homo sapiens
Database: Enrichr library Rare Diseases GeneRIF ARCHS4 Predictions
Set type: genes associated with a disease
Resource: https://www.ncbi.nlm.nih.gov/gene/about-generif

Genes (200):
ABCA1, ABTB2, ACOD1, ADAM10, ADAM17, ADORA2A, AFF4, AHR, AMPD3, ANKRD22, ANTXR2, AP1G1, ARHGAP31, ARHGEF11, ARL5B, ARL8B, ATP13A3, ATP2C1, B4GALT5, BACH1, BIRC7, BLTP1, BMPR2, BPTF, BRWD3,
CASP5, CCL3L3, CCR5, CCRL2, CD40, CD68, CD80, CD83, CDC50A, CERS6, CGGBP1, CLCF1, CMPK2, COXFA4L3, CPEB2, CREG1, CXCL11, CXCL8, CXCL9, CYP27B1, DAPK1, DENND5A, DHX58, DICER1, DIP2B,
DOCK4, DRAM1, DSE, DUSP5, DYRK1A, EHD1, EMILIN2, EPB41L3, EPSTI1, ETV3, FFAR3, FLVCR2, FNDC3A, FNDC3B, FNIP2, FOSL2, GBP1, GBP4, GCH1, GNA13, GNB4, GNS, GPR132, GPR137B, GPR31,
GPR84, GRAMD1A, HIPK3, HIVEP2, HMGCR, ICAM1, IDO1, IFIH1, IFIT2, IFIT3, IL10, IL15RA, IL1B, IL1RN, IL27, IL6, INSIG1, IRAK2, JAK2, KCTD12, KDM7A, KIF5B, KMO, LACTB, LAMP3,
LHFPL2, LILRA3, LILRB2, LILRB4, MACF1, MED13, MED13L, MMP19, MSC, MYO5A, N4BP1, NBN, NCOA2, NEURL3, NFE2L2, NFKB1, NFKB2, NINJ1, NIPAL4, NR2C2, NRP2, OASL, OGFRL1, OSBPL8, OSTM1,
P2RX7, PANK3, PARP14, PCNX1, PDCD1LG2, PFKFB3, PI4K2B, PIK3AP1, PIKFYVE, PJA2, PLAUR, PSAP, PSTPIP2, PTBP3, PTGS2, PTPN1, PTPRU, PUM2, PURB, RAB7B, RANBP2, RAPGEF2, RGL1, RIGI, RNF169,
RNF19B, RSAD2, SCYL2, SECISBP2L, SERPINB2, SGPP2, SIGLEC1, SIRPA, SLAMF1, SLAMF7, SLC2A6, SNX10, SOCS1, SOCS3, SOD2, SP3, SPAG9, SPATA13, SPHK1, SPSB1, SPTBN1, SQOR, SRC, STX11, STX7,
SUSD6, TAOK1, TFEC, TIPARP, TLR4, TNF, TNFAIP2, TNFSF9, TNIP1, TNIP3, TNKS2, TRAF1, TRIP12, UBL3, USP12, USP24, VPS13C, WDFY1, WDFY3, WDR7, WTAP, ZC3H12A, ZEB2, ZFYVE26, ZNRF2
